glutaminyl-tRNA synthase (glutamine-hydrolyzing) activity
Sus scrofa, Gene Ontology annotations

Catalysis of the reaction: L-glutamine + glutamyl-tRNA(Gln) + ATP = L-glutamate + glutaminyl-tRNA(Gln) + phosphate + ADP.

Identifier: GO:0050567
Parent terms: is a carbon-nitrogen ligase activity, with glutamine as amido-N-donor; is a catalytic activity, acting on a tRNA
Aspect: molecular function
Evidence codes: IBA biological aspect of ancestor; IEA electronic annotation

Genes annotated directly (2):
- GATB (glutamyl-tRNA amidotransferase subunit B): contributes to, IBA | enables, IEA
- QRSL1 (glutaminyl-tRNA amidotransferase subunit QRSL1): contributes to, IBA; IEA | enables, IEA
